microRNA set: ANKRD50
Species: Homo sapiens
Database: miEAA, NPInter mature

microRNAs (17):
- hsa-miR-106b-3p
- hsa-miR-181a-2-3p
- hsa-miR-181a-3p
- hsa-miR-181b-5p
- hsa-miR-181c-3p
- hsa-miR-181d-5p
- hsa-miR-221-3p
- hsa-miR-29a-3p
- hsa-miR-30d-3p
- hsa-miR-3133
- hsa-miR-3149
- hsa-miR-4262
- hsa-miR-494-3p
- hsa-miR-521
- hsa-miR-543
- hsa-miR-570-3p
- hsa-miR-579-3p
